Belomys pearsonii: curated Gene Ontology annotations
Source: UniProt-GOA
Evidence codes: ISS sequence or structural similarity

mitochondrial inner membrane (cellular component, GO:0005743)
- MT-CYB (Cytochrome b): located in, ISS
